# GOBP_PHENYLPROPANOID_METABOLIC_PROCESS

Organism: Mus musculus
Source: MSigDB 2026.2.Mm, GO biological process

phenylpropanoid metabolic process

Members (7):
Cyp1a1, Cyp2a12, Cyp2a4, Cyp2a5, Pon3, Ugt1a7c, Ugt1a8

Exact source: GO:0009698
